GO term: dihydrofolate metabolic process
Species: Rattus norvegicus
Database: Gene Ontology annotations
Description: The chemical reactions and pathways involving dihydrofolate, the dihydroxylated derivative of folate.
Identifier: GO:0046452
Synonyms: dihydrofolate metabolism
Parent terms: is a folic acid-containing compound metabolic process; is a dicarboxylic acid metabolic process
Aspect: biological process
Evidence codes: IBA biological aspect of ancestor; IDA direct assay; ISO sequence orthology

Genes annotated directly (2):
- Atic (5-aminoimidazole-4-carboxamide ribonucleotide formyltransferase/IMP cyclohydrolase): involved in, IDA PMID:8948466
- Dhfr (dihydrofolate reductase): involved in, IDA PMID:11502523; IDA PMID:3970530; IBA; ISO
